Relations of Homo sapiens SCGB1D1 in curated interaction databases, through Pathway Commons

SCGB1D1 interacts with A2M (BioGRID) [PMID 33961781]; AARS2 (IntAct/BioGRID) [PMID 28514442, 33961781]; ADAM21 (IntAct/BioGRID) [PMID 28514442, 33961781]; ADGRV1 (IntAct/BioGRID) [PMID 28514442, 33961781]; ALB (BioGRID) [PMID 33961781]; APOA1 (BioGRID) [PMID 33961781]; APOA2 (BioGRID) [PMID 33961781]; APOD (BioGRID) [PMID 33961781]; ARSA (IntAct/BioGRID) [PMID 28514442, 33961781]; ARSK (IntAct/BioGRID) [PMID 28514442, 33961781]; ATP11C (BioGRID) [PMID 33961781]; AZGP1 (BioGRID) [PMID 33961781]; BCHE (IntAct/BioGRID) [PMID 28514442, 33961781]; C3 (BioGRID) [PMID 33961781]; C4A (BioGRID) [PMID 33961781]; CACHD1 (IntAct/BioGRID) [PMID 28514442]; CACNA2D1 (IntAct/BioGRID) [PMID 28514442]; CACNA2D2 (IntAct/BioGRID) [PMID 28514442, 33961781]; CALML5 (BioGRID) [PMID 33961781]; CCDC148 (IntAct/BioGRID) [PMID 26186194, 28514442, 33961781]; CD109 (IntAct/BioGRID) [PMID 28514442, 33961781]; CERCAM (IntAct/BioGRID) [PMID 28514442, 33961781]; CHODL (IntAct/BioGRID) [PMID 32296183]; CHST10 (IntAct/BioGRID) [PMID 28514442, 33961781]; CLSTN1 (IntAct/BioGRID) [PMID 28514442, 33961781].
SCGB1D1 interacts with CNTNAP3 (IntAct/BioGRID) [PMID 28514442, 33961781]; CP (BioGRID) [PMID 33961781]; CPE (IntAct/BioGRID) [PMID 28514442, 33961781]; CREB3L1 (IntAct/BioGRID) [PMID 32296183]; CUL4A (BioGRID) [PMID 32235678]; DDX31 (IntAct/BioGRID) [PMID 28514442, 33961781]; EMC1 (BioGRID) [PMID 33961781]; EMC10 (IntAct/BioGRID) [PMID 28514442]; EMC3 (IntAct/BioGRID) [PMID 28514442, 33961781]; EMC4 (IntAct/BioGRID) [PMID 28514442]; ENTPD7 (IntAct/BioGRID) [PMID 28514442, 33961781]; EOGT (IntAct/BioGRID) [PMID 28514442, 33961781]; EPDR1 (IntAct/BioGRID) [PMID 28514442]; FAM209A (IntAct/BioGRID) [PMID 32296183]; FAM234A (IntAct/BioGRID) [PMID 28514442, 33961781]; FAM234B (IntAct/BioGRID) [PMID 28514442, 33961781]; FCGRT (IntAct/BioGRID) [PMID 28514442]; FFAR2 (IntAct/BioGRID) [PMID 32296183]; FGA (BioGRID) [PMID 33961781]; FGB (BioGRID) [PMID 33961781]; FGG (BioGRID) [PMID 33961781]; FRAS1 (IntAct/BioGRID) [PMID 28514442, 33961781]; FREM2 (IntAct/BioGRID) [PMID 28514442, 33961781]; GC (BioGRID) [PMID 33961781]; GJB5 (BioGRID) [PMID 33961781].
SCGB1D1 interacts with GOLGA8A (BioGRID) [PMID 33961781]; HAL (BioGRID) [PMID 33961781]; HBA1 (BioGRID) [PMID 33961781]; HBA2 (BioGRID) [PMID 33961781]; HBB (BioGRID) [PMID 33961781]; HBM (IntAct/BioGRID) [PMID 28514442, 33961781]; HP (BioGRID) [PMID 33961781]; HSPA5 (IntAct/BioGRID) [PMID 28514442, 33961781]; IGHM (BioGRID) [PMID 33961781]; IGLC2 (BioGRID) [PMID 33961781]; IGLL5 (BioGRID) [PMID 33961781]; IL36G (BioGRID) [PMID 33961781]; INSR (IntAct/BioGRID) [PMID 28514442, 33961781]; ISCA1 (IntAct/BioGRID) [PMID 28514442, 33961781]; ITGA2 (IntAct/BioGRID) [PMID 28514442, 33961781]; ITGA3 (IntAct/BioGRID) [PMID 28514442, 33961781]; ITIH2 (BioGRID) [PMID 33961781]; KCNIP4 (IntAct/BioGRID) [PMID 26186194, 28514442, 33961781]; KLK7 (BioGRID) [PMID 33961781]; LEPR (IntAct/BioGRID) [PMID 28514442, 33961781]; LIFR (IntAct/BioGRID) [PMID 28514442, 33961781]; LNPEP (IntAct/BioGRID) [PMID 28514442]; LRP1B (IntAct/BioGRID) [PMID 28514442, 33961781]; LRP5 (IntAct/BioGRID) [PMID 28514442, 33961781]; LRP6 (IntAct/BioGRID) [PMID 28514442, 33961781].
SCGB1D1 interacts with MANBA (IntAct/BioGRID) [PMID 28514442, 33961781]; MET (IntAct/BioGRID) [PMID 28514442, 33961781]; MICA (IntAct/BioGRID) [PMID 28514442, 33961781]; MOXD1 (IntAct/BioGRID) [PMID 28514442, 33961781]; MRC2 (IntAct/BioGRID) [PMID 28514442]; MUCL1 (BioGRID) [PMID 33961781]; NDST2 (IntAct/BioGRID) [PMID 28514442]; NHLRC3 (IntAct/BioGRID) [PMID 28514442, 33961781]; OLFM2 (BioGRID) [PMID 33961781]; OPRM1 (IntAct/BioGRID) [PMID 32296183]; OR13C3 (BioGRID) [PMID 33961781]; ORM1 (BioGRID) [PMID 33961781]; ORM2 (BioGRID) [PMID 33961781]; OSTM1 (IntAct/BioGRID) [PMID 28514442]; PGAP1 (IntAct/BioGRID) [PMID 28514442, 33961781]; PLTP (IntAct/BioGRID) [PMID 28514442]; PLXNA1 (IntAct/BioGRID) [PMID 28514442, 33961781]; PLXNA2 (IntAct/BioGRID) [PMID 28514442, 33961781]; PLXNA3 (IntAct/BioGRID) [PMID 28514442, 33961781]; PLXNB2 (IntAct/BioGRID) [PMID 28514442]; POF1B (BioGRID) [PMID 33961781]; POGLUT1 (BioGRID) [PMID 33961781]; POLL (IntAct/BioGRID) [PMID 26186194, 28514442]; PPIA (BioGRID) [PMID 33961781]; PPP2R5A (BioGRID) [PMID 33961781].
SCGB1D1 interacts with PPP2R5B (BioGRID) [PMID 33961781]; PPP2R5D (BioGRID) [PMID 33961781]; PSMD10 (BioGRID) [PMID 33961781]; PTGFRN (IntAct/BioGRID) [PMID 28514442, 33961781]; PTPRU (IntAct/BioGRID) [PMID 28514442, 33961781]; S100A7 (BioGRID) [PMID 33961781]; S100A7A (BioGRID) [PMID 33961781]; SCARB2 (IntAct/BioGRID) [PMID 28514442]; SCGB2A1 (HPRD) [PMID 9720917]; SEL1L3 (IntAct/BioGRID) [PMID 28514442, 33961781]; SEMA4D (IntAct/BioGRID) [PMID 28514442, 33961781]; SEMA4F (BioGRID) [PMID 33961781]; SEMA4G (IntAct/BioGRID) [PMID 28514442, 33961781]; SERPINA1 (BioGRID) [PMID 33961781]; SERPINA3 (BioGRID) [PMID 33961781]; SERPINB3 (BioGRID) [PMID 33961781]; SERPINB4 (BioGRID) [PMID 33961781]; SERPINB7 (BioGRID) [PMID 33961781]; SLC25A10 (BioGRID) [PMID 26186194, 28514442, 33961781]; SLC2A6 (IntAct/BioGRID) [PMID 28514442]; SLC38A1 (IntAct/BioGRID) [PMID 32296183]; SNX27 (IntAct/BioGRID) [PMID 28514442, 33961781]; SORL1 (IntAct/BioGRID) [PMID 28514442]; SUN2 (BioGRID) [PMID 33961781]; SUSD1 (IntAct/BioGRID) [PMID 28514442, 33961781].
SCGB1D1 interacts with SUSD3 (IntAct/BioGRID) [PMID 26186194, 28514442]; TF (BioGRID) [PMID 33961781]; TMEM67 (IntAct/BioGRID) [PMID 28514442, 33961781]; TTR (BioGRID) [PMID 33961781]; TXNDC16 (IntAct/BioGRID) [PMID 28514442, 33961781]; TYMP (BioGRID) [PMID 33961781]; VWDE (IntAct/BioGRID) [PMID 28514442, 33961781]; WDR54 (IntAct/BioGRID) [PMID 28514442, 33961781].